Organism: Homo sapiens
Source: ChEA3 tissue library, ovary
Content: genes co-expressed with the factor in samples of this tissue

Co-expressed genes (300):
OCSTAMP, ATP5MC1P1, OR7E31P, RP11-66N11.6, YAP1P2, SLC29A4P2, RP11-215D10.1, RP1-137F1.3, AC005336.5, RP11-424E7.3, AP000344.4, KRT18P20, DIO3, AP000343.1, GRK1, FXNP1, RP11-613H2.1, PFN3, STIM2, RP11-49P4.7, IGLL1, RP11-341A11.3, AC092162.2, HOXD11, OR2B7P,
AL034550.1, WBP1LP4, VN1R25P, TMEM132E, PPY2P, RP11-250H24.7, RP11-572H4.1, HNRNPA3P9, H2AB2, CYCSP45, CTBP2P8, TMEM185AP1, RP11-245G13.1, RP11-126O22.5, RHOXF1P3, PHKG1P1, TBKBP1, PCDH8, RP11-335E8.1, RP11-239C9.1, CD248, UNC93B8, FOXD4, RP11-571E6.4, GFRA3,
CHRNA1, RTN4R, GUSBP10, AC104389.2, MTND3P13, PAX2, PCDHB18P, FOXP4, ZNF703, PTCHD3P2, ROR2, ZNF282, NRXN2, KRABD3, GDF5, SLC60A1, KCNC1, NTN3, AC009336.19, TEDC2, ALX4, ZNF786, GEMIN8P3, DPYSL4, ZNF212,
DACT2, FLRT1, RP11-46D6.4, PRSS54, RP11-15D14.2, SLC18A3, AC005539.2, H3C6, ONECUT2, SEMA3G, POLR2A, KLK1, PDK2, PRRT4, PYY, XXBAC-BCX105D18.9, RTL8C, FOXO1B, C1QTNF4, CTNNA2, SSPOP, PDIA4, SOX21, CMTM5, ARX,
VASN, RP11-364L4.1, RHBDL1, RP11-684B2.5, RP11-170L3.5, BP-2171C21.4, SCARF2, FOXD4L1, RNF157, KCNH2, SNHG33, DNAAF5, RP1-272E8.2, GPRC5B, CPXM1, RPL21P9, LRRTM1, RP11-46I8.4, ZNF648, HSPB6, MAFIP, TPBGL, SLC7A8, MXRA5Y, ZNF358,
TUBB8P1, FAM181A, MAG, KHDC3L, CCNF, CCDC78, GOLGA2P2Y, HADHB, CDKL2, PDZD4, TCF7L1, RP11-496I2.4, TTYH3, FOXN4, RPL7AP15, AC007389.1, OR51B3P, OR7E86P, GIMAP2, AC079112.1, ARMC5, ALK, GLIS2, RP13-395E19.2, NAA60,
RP5-933K21.2, ESPNL, LRRC4B, DLX4, E4F1, HOXD9, ZBTB12, RCOR2, ELOF1, C10orf105, ENHO, CGB1, TSC2, DMBX1, TRIL, HS6ST1P1, PCDHB12, LHX1, CYP4F34P, SPSB3, CTC-436P18.5, NALF2, ZDHHC20P3, AC012358.4, NR5A1,
RP11-882I15.1, OAF, C1QL4, HOXD10, RP11-45H22.1, KLF14, OR7E102P, DVL3, TUBA3E, XAB2, RP11-85L21.5, RP11-15E1.6, DUSP9, PTPN23, RP11-139E19.2, RP1-161N10.1, SV2C, PRDX2P4, MAGEL2, CYP26B1, CASKIN1, ST8SIA2, SLIT1, CTD-2033D24.2, FGF17,
DCHS1, PCDHB6, EBLN1, RP5-867C24.1, ZNF425, SYT2, FOXO3B, RCE1, TESK2, CCDC71, RP4-800G7.2, FGD1, FGFR1, LRIG1, HNRNPA3, NOS3, GXYLT1P5, NCAM1, FAM171A2, RAX2, RP11-293B20.2, ADAM11, RP11-747H12.7, TMEM108, KCP,
MTATP6P31, RASL10B, NDFIP1P1, ADRA1D, AL022345.10, RP11-736N17.11, ANKRD53, RNF26, GRID2IP, H3C13, RP11-697E2.12, GOLGA2P8, B4GALNT4, MAPK8IP3, PLXNA2, GPSM1, NT5DC2, CHTF18, NLGN3, TGFB3, RP5-862P8.3, THOC6, NELL1, NRG2, RNPS1,
EPHB3, POM121C, BTBD17, MLST8, TCEA2, INTS1, MCM2, ZNF467, PTCH1, DTX1, ADGRB2, NCR2, FAHD2CP, RAB42P1, RCC2P1, BRAT1, AC104389.1, ZIC4, GPR45, PRKAR1B, LLGL1, RP11-409O11.3, VWFP1, KCNJ12, MTCO1P17,
RP3-406A7.3, ASB12, FAM201B, AC010975.2, GPR137, CLDN19, NGFR, ZNF598, GPR162, ST13P16, RAB11B, USP17L9P, C19orf81, ARHGEF40, FZD2, FBXL7, ACTR3BP4, OACYLP, ISYNA1, CA5BP1, CCDC136, KATNB1, RNF19BPX, RAB6B, GARS1P1

Transcription factor: FOXG1 (forkhead box G1)
